Organism: Homo sapiens
Source: ChEA3 tissue library, other lower GI
Content: genes co-expressed with the factor in samples of this tissue

Co-expressed genes (300):
LCORL, DYRK2, MBNL3, AP5M1, DMXL2, VPS13A, STXBP5, MPP7, GLCE, INO80D, PANK3, FAM135A, SLC2A13, EPB41L5, RMDN2, ACVR2A, NAB1, PTPRK, ZNF417, ARHGAP42, NRIP1, PRELID2, SACK1B, AGFG1, SNRK,
DENND4C, ATP11B, USP38, DMXL1, ERAP1, LIN7C, EFL1, CSNK1A1, HEATR5A, ZC3H12C, ZNF587B, DOP1A, ZNF189, SGMS1, CREB1, UHRF2, ATE1, CYRIB, GPRIN3, BRWD3, LMBRD2, HYCC2, BACH1, OPA1, RBM12B,
PLCL2, ARFGEF2, ARHGAP5, ARHGAP12, RPS6KA3, RMND5A, DPYD, SAMD5, EEIG2, FEM1B, GPATCH2L, GALNT7, SLC35F5, PARP8, TRAPPC8, C1GALT1, ERBIN, ARL5A, STXBP4, ZNF91, CNOT6L, SLC35A3, OTULIN, RLF, GLS,
MORC3, PPP6R3, FOXN2, UBR2, SPAST, RAPGEF5, CAMK2D, RBM15, PGGT1B, PEX1, RGPD8, ROCK2, COBLL1, ZNF28, UGT8, SNX13, SLC35D1, WDR7, TTBK2, PELI2, SKIL, CYLD, TRPM7, DENND5B, SEC24A,
PGAP1, PCGF5, IPMK, TULP4, EML4, ZNF12, SELENOI, CPD, ABCB10, SOX6, TMF1, EDEM3, ARL5B, MIER3, PLCXD2, HYCC1, VCPIP1, RAP2C, APC, ATP7A, ARAP2, STRN, SGMS2, RGPD6, KIF5B,
SHLD2, TBL1XR1, FBXW11, HMGCS1, TRIM2, NDUFS1, PKN2, GAB1, MAGI3, ALS2, DENND11, ZBTB44, BMP2K, TTC39B, AHR, ATL2, UBE3A, PCNX1, PAXBP1, MKLN1, NEK7, DENND1B, LNPEP, OCLN, TSC22D2,
MED13, EIF2S3, LY75-CD302, ASXL3, N4BP2, CPEB4, PLOD2, GALNT1, RICTOR, CD2AP, HECA, ZDHHC20, KLHL15, CDK17, GNB4, LMTK2, RIC1, BCLAF3, ADD3, MCTP2, WASHC4, ARFGEF1, DNAJB14, STX7, MOB1A,
LRIG2, USP24, ZNF808, NCKAP1, FAR2, SCYL2, NHLRC2, CH17-472G23.4, CDK8, DCUN1D1, SOS2, NT5DC1, ZZZ3, RAP2A, PROX1, SMCHD1, CASK, ROCK1, BIVM-ERCC5, ACAP2, FAM184A, KDM7A, STAG2, SYNJ2BP, PDE4D,
COL19A1, CAND1, ZNF608, BLTP3B, EIF4B, TMOD3, CCSER1, USP12, ITFG1, KLHL8, APAF1, DYRK1A, MACC1, CXXC4, SLC25A24, APOL6, ATP8A1, LTA4H, LRPPRC, PDE3A, ATAD2B, BCL11B, CXADR, PRKG1, YES1,
NCOA2, SLC9A9, RAPGEF2, RHOT1, CCND2, EPB41, BRAF, ZNF805, KITLG, RRAS2, TMED7, ZNF322, ZDHHC21, WAPL, NR3C1, TBC1D12, DPY19L4, TIAM2, PTBP3, CCSAP, RELCH, AVL9, ZNF845, HEATR5B, GCC2,
CCNG1, PPM1A, PIK3CB, NT5C3A, PIK3C2A, USP6NL, GPD2, LEMD3, NECTIN3, ZNF256, MBOAT1, UBR1, SNX18, ZNF780B, TUBGCP3, GNAI3, RNF217, VPS35, ZNF33B, PLA2G12A, LY75, NR5A2, VAPA, CAPN7, DLG1,
RBM27, RAPGEF6, ZBTB34, AGPS, EIF2AK3, HHIP, EFR3A, SH3BGRL2, ARHGAP18, GPAM, TAF1, LPGAT1, MAP3K2, FBXO30, ATP2B1, GOLGA4, PPP1R15B, MAN2A1, STARD4, ZNF564, PAG1, STAG1, C5, SOCS6, P2RY1

Transcription factor: LCOR (ligand dependent nuclear receptor corepressor)
